Compound: PD088620
Species: Homo sapiens
Database: Probes & Drugs

Targets (4):
- TTK (TTK protein kinase): biochemical pActivity 8.52
- AURKB (aurora kinase B): biochemical pActivity 6.52
- INCENP (inner centromere protein): biochemical pActivity 6.52
- CYP3A4 (cytochrome P450 family 3 subfamily A member 4): biochemical pActivity 6.39
